Nomascus leucogenys: curated Gene Ontology annotations (part 1 of 4)
Source: UniProt-GOA
Evidence codes: ISS sequence or structural similarity

ATP biosynthetic process (biological process, GO:0006754)
- TGFB1 (Transforming growth factor beta): involved in, ISS

B cell receptor transport into membrane raft (biological process, GO:0032597)
- LOC100600828 (CD24 molecule): involved in, ISS

BMP signaling pathway (biological process, GO:0030509)
- BMP2 (Bone morphogenetic protein 2): involved in, ISS

CDP-diacylglycerol biosynthetic process (biological process, GO:0016024)
- CDS1 (Phosphatidate cytidylyltransferase): involved in, ISS

DNA geometric change (biological process, GO:0032392)
- HMGB1 (High mobility group protein B1): involved in, ISS
- HMGB2 (High mobility group protein B2): involved in, ISS

DNA topological change (biological process, GO:0006265)
- HMGB2: involved in, ISS

ERK1 and ERK2 cascade (biological process, GO:0070371)
- CTSH (Pro-cathepsin H): involved in, ISS

G protein-coupled receptor signaling pathway (biological process, GO:0007186)
- F2R (Proteinase-activated receptor 1): involved in, ISS
- LOC100604844 (NADP-dependent oxidoreductase domain-containing protein): involved in, ISS

Golgi organization (biological process, GO:0007030)
- ARL1 (ADP ribosylation factor like GTPase 1): involved in, ISS

N-terminal protein amino acid acetylation (biological process, GO:0006474)
- AANAT (Serotonin N-acetyltransferase): involved in, ISS

Rac protein signal transduction (biological process, GO:0016601)
- AIF1 (Allograft inflammatory factor 1): involved in, ISS

SMAD protein signal transduction (biological process, GO:0060395)
- G1REP3 (PDZ domain-containing protein): involved in, ISS

T cell activation involved in immune response (biological process, GO:0002286)
- F2RL1 (G-protein coupled receptors family 1 profile domain-containing protein): involved in, ISS

T cell chemotaxis (biological process, GO:0010818)
- G1RVM1 (C-C motif chemokine): involved in, ISS

T cell costimulation (biological process, GO:0031295)
- CAV1 (Caveolin-1): involved in, ISS
- LOC100600828: involved in, ISS

T cell differentiation in thymus (biological process, GO:0033077)
- RIPK3 (Receptor-interacting serine/threonine-protein kinase 3): involved in, ISS
- FADD (FAS-associated death domain protein): involved in, ISS

T cell homeostasis (biological process, GO:0043029)
- RIPK3: involved in, ISS
- FADD: involved in, ISS

T cell mediated cytotoxicity (biological process, GO:0001913)
- CTSH: involved in, ISS

absorption of visible light (biological process, GO:0016038)
- RHO (Rhodopsin): involved in, ISS

acetyl-CoA catabolic process (biological process, GO:0046356)
- NUDT7 (Peroxisomal coenzyme A diphosphatase NUDT7): involved in, ISS

actin crosslink formation (biological process, GO:0051764)
- DPYSL3 (Amidohydrolase-related domain-containing protein): involved in, ISS

actin filament bundle assembly (biological process, GO:0051017)
- AIF1: involved in, ISS
- MYO1B (Myosin IB): involved in, ISS
- DPYSL3: involved in, ISS

actin filament capping (biological process, GO:0051693)
- GSN (Gelsolin): involved in, ISS

actin filament polymerization (biological process, GO:0030041)
- AIF1: involved in, ISS
- GSN: involved in, ISS

actin filament severing (biological process, GO:0051014)
- GSN: involved in, ISS

actin filament-based movement (biological process, GO:0030048)
- MYO1B: involved in, ISS

activation of innate immune response (biological process, GO:0002218)
- TRIM5 (Tripartite motif-containing protein 5): involved in, ISS

activation of plasma proteins involved in acute inflammatory response (biological process, GO:0002541)
- F3 (Tissue factor): involved in, ISS

activation of protein kinase B activity (biological process, GO:0032148)
- PPIA (Peptidyl-prolyl cis-trans isomerase A): involved in, ISS

activin receptor signaling pathway (biological process, GO:0032924)
- TGFBR1 (TGF-beta receptor type-1): involved in, ISS

adenylate cyclase-modulating G protein-coupled receptor signaling pathway (biological process, GO:0007188)
- PTGER4 (Prostaglandin E2 receptor EP4 subtype): involved in, ISS

adherens junction assembly (biological process, GO:0034333)
- RAMP2 (Receptor activity-modifying protein 2): involved in, ISS

alpha-ketoglutarate transport (biological process, GO:0015742)
- SLC22A6 (Major facilitator superfamily (MFS) profile domain-containing protein): involved in, ISS

amyloid fibril formation (biological process, GO:1990000)
- RIPK3: involved in, ISS (happens during necroptotic process)

amyloid-beta metabolic process (biological process, GO:0050435)
- MME (Neprilysin): involved in, ISS

androgen biosynthetic process (biological process, GO:0006702)
- MED1 (Mediator of RNA polymerase II transcription subunit 1): involved in, ISS

angiogenesis (biological process, GO:0001525)
- VEGFA (Vascular permeability factor): involved in, ISS
- RAMP2: involved in, ISS
- MED1: involved in, ISS

antibiotic metabolic process (biological process, GO:0016999)
- DPEP1 (Dipeptidase): involved in, ISS

apoptotic cell clearance (biological process, GO:0043277)
- G1R9T9 (receptor protein-tyrosine kinase): involved in, ISS

apoptotic process (biological process, GO:0006915)
- FADD: involved in, ISS
- CASP8 (Caspase-8): involved in, ISS
- PPIA: involved in, ISS

arachidonate metabolic process (biological process, GO:0019369)
- CYP4F11 (Cytochrome P450 family 4 subfamily F member 11): involved in, ISS

astrocyte cell migration (biological process, GO:0043615)
- G1RVM1: involved in, ISS

axon guidance (biological process, GO:0007411)
- PTPRO (protein-tyrosine-phosphatase): involved in, ISS

basement membrane assembly (biological process, GO:0070831)
- RAMP2: involved in, ISS

basement membrane disassembly (biological process, GO:0034769)
- HPN (Serine protease hepsin): involved in, ISS

bicarbonate transport (biological process, GO:0015701)
- CFTR (Cystic fibrosis transmembrane conductance regulator): involved in, ISS

bicellular tight junction assembly (biological process, GO:0070830)
- RAMP2: involved in, ISS

bone mineralization (biological process, GO:0030282)
- CLEC3B (C-type lectin domain-containing protein): involved in, ISS

bradykinin catabolic process (biological process, GO:0010815)
- CTSH: involved in, ISS

cGMP catabolic process (biological process, GO:0046069)
- PDE2A (Phosphodiesterase): involved in, ISS

calcium ion transport (biological process, GO:0006816)
- RAMP2: involved in, ISS
- G1RVM1: involved in, ISS

calcium-mediated signaling (biological process, GO:0019722)
- G1RVM1: involved in, ISS

cardiac epithelial to mesenchymal transition (biological process, GO:0060317)
- TGFBR1: involved in, ISS
- TGFB2 (Transforming growth factor beta): involved in, ISS
- BMP2: involved in, ISS

cardiac muscle cell proliferation (biological process, GO:0060038)
- TGFB2: involved in, ISS

cardiac muscle thin filament assembly (biological process, GO:0071691)
- NEBL (SH3 domain-containing protein): involved in, ISS

cardioblast differentiation (biological process, GO:0010002)
- TGFB2: involved in, ISS

cardiocyte differentiation (biological process, GO:0035051)
- BMP2: involved in, ISS

cartilage development (biological process, GO:0051216)
- HYAL2 (Hyaluronidase): involved in, ISS
- HYAL1 (Hyaluronidase): involved in, ISS

caveolin-mediated endocytosis (biological process, GO:0072584)
- MLC1 (Modulator of VRAC current 1): involved in, ISS

cell activation (biological process, GO:0001775)
- G1RVM1: involved in, ISS
- LOC100600828: involved in, ISS

cell adhesion (biological process, GO:0007155)
- IBSP (Integrin-binding sialoprotein): involved in, ISS

cell adhesion molecule production (biological process, GO:0060352)
- PPIA: involved in, ISS

cell migration (biological process, GO:0016477)
- ENPEP (Aminopeptidase): involved in, ISS
- TGFB2: involved in, ISS

cell migration involved in sprouting angiogenesis (biological process, GO:0002042)
- VEGFA: involved in, ISS
- GPLD1 (Phosphatidylinositol-glycan-specific phospholipase D): involved in, ISS

cell morphogenesis (biological process, GO:0000902)
- PTPRO: involved in, ISS
- MED1: involved in, ISS
- TGFB2: involved in, ISS

cell population proliferation (biological process, GO:0008283)
- ENPEP: involved in, ISS

cell surface receptor protein tyrosine kinase signaling pathway (biological process, GO:0007169)
- AHI1 (Jouberin): involved in, ISS

cell surface receptor signaling pathway via JAK-STAT (biological process, GO:0007259)
- STAT1 (Signal transducer and activator of transcription): involved in, ISS

cell-cell adhesion (biological process, GO:0098609)
- CD34 (CD34 molecule): involved in, ISS

cell-cell junction assembly (biological process, GO:0007043)
- PKP4 (Plakophilin 4): involved in, ISS

cell-cell junction organization (biological process, GO:0045216)
- TGFB1: involved in, ISS
- TGFB3 (Transforming growth factor beta): involved in, ISS
- TGFB2: involved in, ISS

cell-cell signaling (biological process, GO:0007267)
- G1RVM1: involved in, ISS

cellular response to UV-A (biological process, GO:0071492)
- MME: involved in, ISS

cellular response to UV-B (biological process, GO:0071493)
- MME: involved in, ISS
- HYAL2: involved in, ISS
- HYAL1: involved in, ISS

cellular response to cAMP (biological process, GO:0071320)
- AANAT: involved in, ISS
- CFTR: involved in, ISS

cellular response to cGMP (biological process, GO:0071321)
- PDE2A: involved in, ISS

cellular response to calcium ion (biological process, GO:0071277)
- LOC100604844: involved in, ISS

cellular response to cholesterol (biological process, GO:0071397)
- MLC1: involved in, ISS
- GPLD1: involved in, ISS

cellular response to corticosteroid stimulus (biological process, GO:0071384)
- LOC100604844: involved in, ISS

cellular response to cytokine stimulus (biological process, GO:0071345)
- MME: involved in, ISS
- DPYSL3: involved in, ISS

cellular response to epidermal growth factor stimulus (biological process, GO:0071364)
- MED1: involved in, ISS

cellular response to fibroblast growth factor stimulus (biological process, GO:0044344)
- HYAL2: involved in, ISS

cellular response to forskolin (biological process, GO:1904322)
- CFTR: involved in, ISS

cellular response to granulocyte macrophage colony-stimulating factor stimulus (biological process, GO:0097011)
- PDE2A: involved in, ISS

cellular response to growth factor stimulus (biological process, GO:0071363)
- IBSP: involved in, ISS

cellular response to hypoxia (biological process, GO:0071456)
- VEGFA: involved in, ISS
- PTGIS (Prostacyclin synthase): involved in, ISS

cellular response to insulin stimulus (biological process, GO:0032869)
- GPLD1: involved in, ISS

cellular response to interleukin-1 (biological process, GO:0071347)
- HYAL2: involved in, ISS
- HYAL1: involved in, ISS
- PTGIS: involved in, ISS

cellular response to interleukin-6 (biological process, GO:0071354)
- ST3GAL6 (Type 2 lactosamine alpha-2,3-sialyltransferase): involved in, ISS
- PTGIS: involved in, ISS

cellular response to jasmonic acid stimulus (biological process, GO:0071395)
- LOC100604844: involved in, ISS

cellular response to macrophage colony-stimulating factor stimulus (biological process, GO:0036006)
- PDE2A: involved in, ISS

cellular response to oxidative stress (biological process, GO:0034599)
- PPARGC1A (Peroxisome proliferator-activated receptor gamma coactivator 1-alpha): involved in, ISS
- PPIA: involved in, ISS

cellular response to pH (biological process, GO:0071467)
- HYAL1: involved in, ISS
- GPLD1: involved in, ISS

cellular response to platelet-derived growth factor stimulus (biological process, GO:0036120)
- HYAL1: involved in, ISS

cellular response to prostaglandin D stimulus (biological process, GO:0071799)
- LOC100604844: involved in, ISS (occurs in epithelial cell of prostate)

cellular response to prostaglandin stimulus (biological process, GO:0071379)
- LOC100604844: involved in, ISS

cellular response to starvation (biological process, GO:0009267)
- FNIP1 (UDENN FNIP1/2-type domain-containing protein): involved in, ISS

cellular response to transforming growth factor beta stimulus (biological process, GO:0071560)
- TGFB1: involved in, ISS
- HYAL2: involved in, ISS

cellular response to triglyceride (biological process, GO:0071401)
- GPLD1: involved in, ISS

cellular response to tumor necrosis factor (biological process, GO:0071356)
- CHI3L1 (Chitinase-3-like protein 1): involved in, ISS

cellular response to type II interferon (biological process, GO:0071346)
- AIF1: involved in, ISS

cellular response to vascular endothelial growth factor stimulus (biological process, GO:0035924)
- RAMP2: involved in, ISS

cellular response to xenobiotic stimulus (biological process, GO:0071466)
- GPLD1: involved in, ISS

central nervous system neuron differentiation (biological process, GO:0021953)
- SPOCK1 (Testican-1): involved in, ISS

chemotaxis (biological process, GO:0006935)
- G1RVM1: involved in, ISS

chloride transmembrane transport (biological process, GO:1902476)
- CFTR: involved in, ISS

chondrocyte development (biological process, GO:0002063)
- BMPR1B (Serine/threonine-protein kinase receptor): involved in, ISS

chondrocyte differentiation (biological process, GO:0002062)
- TGFB1: involved in, ISS
- GPLD1: involved in, ISS

cilium assembly (biological process, GO:0060271)
- AHI1: involved in, ISS

circadian rhythm (biological process, GO:0007623)
- AANAT: involved in, ISS

cochlea morphogenesis (biological process, GO:0090103)
- HPN: involved in, ISS

coenzyme A catabolic process (biological process, GO:0015938)
- NUDT7: involved in, ISS

collagen fibril organization (biological process, GO:0030199)
- TGFB2: involved in, ISS

complement receptor mediated signaling pathway (biological process, GO:0002430)
- GPLD1: involved in, ISS

creatinine metabolic process (biological process, GO:0046449)
- MME: involved in, ISS

cytoplasmic microtubule organization (biological process, GO:0031122)
- CRIPT (Cysteine-rich PDZ-binding protein): involved in, ISS

cytoskeleton organization (biological process, GO:0007010)
- G1RVM1: involved in, ISS

daunorubicin metabolic process (biological process, GO:0044597)
- LOC100604844: involved in, ISS

defense response to Gram-negative bacterium (biological process, GO:0050829)
- HMGB2: involved in, ISS

defense response to Gram-positive bacterium (biological process, GO:0050830)
- HMGB2: involved in, ISS

defense response to virus (biological process, GO:0051607)
- F2RL1: involved in, ISS

detection of hypoxia (biological process, GO:0070483)
- TGFB3: involved in, ISS

detection of mechanical stimulus involved in sensory perception of sound (biological process, GO:0050910)
- HPN: involved in, ISS

dichotomous subdivision of terminal units involved in lung branching (biological process, GO:0060448)
- CTSH: involved in, ISS

embryonic digestive tract development (biological process, GO:0048566)
- TGFB2: involved in, ISS

endochondral bone morphogenesis (biological process, GO:0060350)
- BMPR1B: involved in, ISS
- BMPR2 (Bone morphogenetic protein receptor type-2): involved in, ISS

endosome to plasma membrane protein transport (biological process, GO:0099638)
- ATP6AP1 (ATPase H+ transporting accessory protein 1): involved in, ISS (happens during ruffle organization)

endothelial cell activation (biological process, GO:0042118)
- TGFBR1: involved in, ISS
- PPIA: involved in, ISS

endothelial cell chemotaxis (biological process, GO:0035767)
- VEGFA: involved in, ISS

endothelial cell proliferation (biological process, GO:0001935)
- CD34: involved in, ISS

energy homeostasis (biological process, GO:0097009)
- PPARGC1A: involved in, ISS

eosinophil chemotaxis (biological process, GO:0048245)
- G1RVM1: involved in, ISS

eosinophil degranulation (biological process, GO:0043308)
- G1RVM1: involved in, ISS

epithelial cell differentiation (biological process, GO:0030855)
- TGFB2: acts upstream of, ISS

epithelial to mesenchymal transition (biological process, GO:0001837)
- TGFB2: involved in, ISS
- BMP2: involved in, ISS

epoxygenase P450 pathway (biological process, GO:0019373)
- CYP4F11: involved in, ISS

erythrocyte development (biological process, GO:0048821)
- MED1: involved in, ISS

establishment of synaptic specificity at neuromuscular junction (biological process, GO:0007529)
- F2R: involved in, ISS

execution phase of apoptosis (biological process, GO:0097194)
- CASP8: involved in, ISS

exocytosis (biological process, GO:0006887)
- G1RVM1: involved in, ISS
- PRSS12 (Neurotrypsin): involved in, ISS

extracellular exosome assembly (biological process, GO:0071971)
- CD34: involved in, ISS

extracellular matrix assembly (biological process, GO:0085029)
- TGFB1: involved in, ISS

extracellular matrix organization (biological process, GO:0030198)
- IBSP: involved in, ISS

extrinsic apoptotic signaling pathway (biological process, GO:0097191)
- TGFB1: involved in, ISS
- TGFB2: involved in, ISS

eye development (biological process, GO:0001654)
- TGFB2: involved in, ISS

face morphogenesis (biological process, GO:0060325)
- TGFB3: involved in, ISS

farnesol catabolic process (biological process, GO:0016488)
- LOC100604844: involved in, ISS

forebrain cell migration (biological process, GO:0021885)
- G1R9T9: involved in, ISS

glial cell migration (biological process, GO:0008347)
- TGFB2: involved in, ISS

glomerular basement membrane development (biological process, GO:0032836)
- COL4A4 (Collagen IV NC1 domain-containing protein): involved in, ISS

glomerular filtration (biological process, GO:0003094)
- CD34: involved in, ISS

glomerular parietal epithelial cell differentiation (biological process, GO:0072139)
- LOC100600828: involved in, ISS

glomerulus development (biological process, GO:0032835)
- PTPRO: involved in, ISS

glucose homeostasis (biological process, GO:0042593)
- MBD5 (Methyl-CpG-binding domain protein 5): involved in, ISS

glucose metabolic process (biological process, GO:0006006)
- APOD (Apolipoprotein D): involved in, ISS

glycoprotein biosynthetic process (biological process, GO:0009101)
- ST3GAL6: involved in, ISS

glycosaminoglycan catabolic process (biological process, GO:0006027)
- HYAL2: involved in, ISS

granulocyte chemotaxis (biological process, GO:0071621)
- G1RVM1: involved in, ISS

hair follicle development (biological process, GO:0001942)
- TGFB2: involved in, ISS

heart development (biological process, GO:0007507)
- TGFBR1: involved in, ISS
- RAMP2: involved in, ISS
- TGFB2: involved in, ISS
- BMP2: involved in, ISS

heart induction (biological process, GO:0003129)
- BMP2: involved in, ISS

heart morphogenesis (biological process, GO:0003007)
- TGFB2: involved in, ISS

hematopoietic progenitor cell differentiation (biological process, GO:0002244)
- TGFB1: involved in, ISS

hematopoietic stem cell proliferation (biological process, GO:0071425)
- CD34: involved in, ISS

hemopoiesis (biological process, GO:0030097)
- CD34: involved in, ISS

homeostasis of number of cells within a tissue (biological process, GO:0048873)
- F2R: involved in, ISS

homocysteine metabolic process (biological process, GO:0050667)
- DPEP1: involved in, ISS

homophilic cell-cell adhesion (biological process, GO:0007156)
- PTPRM (protein-tyrosine-phosphatase): involved in, ISS

host-mediated activation of viral transcription (biological process, GO:0043923)
- HPN: involved in, ISS in interaction with taxon 10407

host-mediated suppression of viral transcription (biological process, GO:0043922)
- G1RVM1: involved in, ISS in interaction with taxon 11676

hyaluronan biosynthetic process (biological process, GO:0030213)
- HAS2 (Hyaluronan synthase 2): involved in, ISS

hyaluronan catabolic process (biological process, GO:0030214)
- TGFB1: involved in, ISS
- HYAL2: involved in, ISS
- HYAL1: involved in, ISS

hyaluronan metabolic process (biological process, GO:0030212)
- HYAL1: involved in, ISS

immature B cell differentiation (biological process, GO:0002327)
- FNIP1: involved in, ISS

immune response-regulating signaling pathway (biological process, GO:0002764)
- CTSH: involved in, ISS

inflammatory response (biological process, GO:0006954)
- F2R: involved in, ISS
- G1RVM1: involved in, ISS
- AIF1: involved in, ISS
- HYAL1: involved in, ISS
- CHI3L1: involved in, ISS

inflammatory response to antigenic stimulus (biological process, GO:0002437)
- HMGB2: involved in, ISS

insulin receptor signaling pathway (biological process, GO:0008286)
- GPLD1: involved in, ISS

intracellular calcium ion homeostasis (biological process, GO:0006874)
- G1RVM1: involved in, ISS

intracellular pH elevation (biological process, GO:0051454)
- CFTR: involved in, ISS

intracellular protein localization (biological process, GO:0008104)
- AHI1: involved in, ISS

intracellular signal transduction (biological process, GO:0035556)
- TGFBR1: involved in, ISS

intrinsic apoptotic signaling pathway in response to DNA damage (biological process, GO:0008630)
- FNIP2 (UDENN FNIP1/2-type domain-containing protein): involved in, ISS

keratinocyte differentiation (biological process, GO:0030216)
- MED1: involved in, ISS

kidney development (biological process, GO:0001822)
- MME: involved in, ISS

lamellipodium assembly (biological process, GO:0030032)
- PTPRO: involved in, ISS

lens development in camera-type eye (biological process, GO:0002088)
- MED1: involved in, ISS

leukocyte chemotaxis (biological process, GO:0030595)
- PPIA: involved in, ISS

leukocyte proliferation (biological process, GO:0070661)
- F2RL1: involved in, ISS

leukotriene B4 catabolic process (biological process, GO:0036101)
- CYP4F11: involved in, ISS

lipid metabolic process (biological process, GO:0006629)
- APOD: involved in, ISS

long-chain fatty acid metabolic process (biological process, GO:0001676)
- CYP4F11: involved in, ISS

lung development (biological process, GO:0030324)
- CHI3L1: involved in, ISS

lung vasculature development (biological process, GO:0060426)
- BMP2: involved in, ISS

lymph node development (biological process, GO:0048535)
- RIPK3: involved in, ISS
- FADD: involved in, ISS

lymphocyte chemotaxis (biological process, GO:0048247)
- G1RVM1: involved in, ISS

mRNA stabilization (biological process, GO:0048255)
- VIP (Glucagon / GIP / secretin / VIP family domain-containing protein): involved in, ISS

mRNA transcription by RNA polymerase II (biological process, GO:0042789)
- MED1: involved in, ISS

macrophage chemotaxis (biological process, GO:0048246)
- G1RVM1: involved in, ISS

macrophage differentiation (biological process, GO:0030225)
- VEGFA: involved in, ISS

male meiotic nuclear division (biological process, GO:0007140)
- ASZ1 (Ankyrin repeat, SAM and basic leucine zipper domain-containing protein 1): involved in, ISS

mature conventional dendritic cell differentiation (biological process, GO:0097029)
- F2RL1: involved in, ISS

megakaryocyte development (biological process, GO:0035855)
- MED1: involved in, ISS

melatonin biosynthetic process (biological process, GO:0030187)
- AANAT: involved in, ISS

membrane hyperpolarization (biological process, GO:0060081)
- CFTR: involved in, ISS

membrane protein proteolysis (biological process, GO:0033619)
- LOC100580732 (Napsin-A): involved in, ISS
- CTSH: involved in, ISS

mesangial cell-matrix adhesion (biological process, GO:0035759)
- CD34: involved in, ISS

mesenchymal cell differentiation (biological process, GO:0048762)
- TGFBR1: involved in, ISS
- BMP2: involved in, ISS

mesenchyme migration (biological process, GO:0090131)
- ACTA2 (Actin alpha 2, smooth muscle): involved in, ISS
- ACTC1 (Actin alpha cardiac muscle 1): involved in, ISS
- ACTG2 (Actin gamma 2, smooth muscle): involved in, ISS

metanephric mesenchymal cell differentiation (biological process, GO:0072162)
- STAT1: involved in, ISS

metanephric mesenchymal cell proliferation involved in metanephros development (biological process, GO:0072136)
- STAT1: involved in, ISS

metanephros development (biological process, GO:0001656)
- CTSH: involved in, ISS

microtubule bundle formation (biological process, GO:0001578)
- GAS2L2 (GAS2-like protein 2): involved in, ISS

monocyte activation (biological process, GO:0042117)
- HYAL2: involved in, ISS

monocyte chemotaxis (biological process, GO:0002548)
- PTPRO: involved in, ISS
- G1RVM1: involved in, ISS

monocyte differentiation (biological process, GO:0030224)
- VEGFA: involved in, ISS

multicellular organismal-level water homeostasis (biological process, GO:0050891)
- CFTR: involved in, ISS

muscle filament sliding (biological process, GO:0030049)
- TNNT2 (Troponin T, cardiac muscle): involved in, ISS

necroptotic process (biological process, GO:0070266)
- RIPK3: involved in, ISS
- MLKL (Protein kinase domain-containing protein): involved in, ISS

necroptotic signaling pathway (biological process, GO:0097527)
- TNF (Tumor necrosis factor): involved in, ISS

negative regulation of ATP-dependent activity (biological process, GO:0032780)
- TNNT2: involved in, ISS
